CUX1 (cut like homeobox 1) (part 1 of 3)
Homo sapiens, TFLink, small- and large-scale evidence

Targets (7487):
P2RY2, ACYP1, BCL2L12, ZNF786, SOCS2, APRT, SSR2, FAM222A, SEC24B, NOA1, HECTD1, RILP, NHEJ1, MRPL12, C10orf67, BICDL1, LCTL, NCOA3, IRF3, PTPRS, WDSUB1, CYREN, BDH1, FOXA2, ZNF169,
MCM8, MARCHF9, AFG3L2, KIF3B, UBLCP1, BATF2, SAYSD1, ELAVL3, DNAJC16, BBIP1, DYNLT4, HMGXB4, TBC1D22A, ZSCAN2, COQ10A, TF, RAD54B, ILRUN, ATP6V1A, SLC20A1, EFHB, CLPS, GMIP, HIP1, SIRT5,
EEA1, OGT, FDXR, CA11, SPSB3, DLG4, ILKAP, TIMM22, C11orf98, RBM42, PFDN4, TRIM44, GXYLT1, STK16, ZNF621, PARL, WASF2, SMARCC2, ATAD5, FARP1, CYP4F8, TAF7, C21orf91, LYPD6, C3orf18,
CAPN8, FNDC11, PPIP5K2, GATAD1, TBC1D20, RAB11FIP2, FYB2, IGDCC4, HMGN5, PRKAB1, CSNK2A2, OLA1, TAF15, SERPINE1, PITPNM1, SH3BP2, SFR1, N4BP2L2, DPCD, E2F2, ZKSCAN5, PQBP1, C12orf76, YIPF3, TRAPPC1,
POLR2I, ZNF556, RAB18, VPS26B, ASAP1, CPSF3, PLGRKT, POLR2L, PFN4, ZSCAN32, ARHGEF40, POLR3A, DGCR2, SEPTIN10, DNAAF8, TMEM208, C2orf15, UBE2D2, ITPR1, HERC3, HJV, ANAPC15, PDSS2, TMEM256-PLSCR3, PIK3IP1,
JKAMP, OTX1, AGO2, UGDH, RPL22L1, BUD31, RPL26, SCAMP1, P2RY6, NFKBIA, RPL13A, TTLL13, TMEM135, TOR1A, TRAK2, EPOR, RPS20, AGL, P4HA1, SOST, RPL10A, ANKMY1, LRRC40, FOS, ZDHHC22,
NDUFS7, SCARB2, AK2, NCAPH2, XRCC3, NLGN2, TFAP2A, ATP6V0C, STMP1, AGA, LZIC, FBXO5, FEN1, HSPA5, ATPSCKMT, ATRN, KIF26A, RANBP2, FBXW8, PRPF8, TM2D2, ARL2BP, MINDY4B, E2F4, TRIM54,
FBXO27, NUP133, TTC5, CLNK, MRM1, HACD1, CAMKMT, SMIM7, PATL1, SIL1, ZFP91, SNAPC5, LRRC8D, CHPF, TOMM7, UBQLN1, FASTKD5, EEF1AKMT4-ECE2, ADM, DYNC2H1, CNNM4, MSH5, SCAF1, SNX27, TMEM147,
ABHD13, TMEM223, NECAP2, SNRPC, YIPF5, ALKAL2, CD55, TMEM14A, N4BP2, MTAP, TMED3, DRC8, ELL3, SHMT2, XRRA1, COIL, NRXN2, PPRC1, ZNF674, CLDN16, HABP2, NUDT5, RAB24, OXT, TESK1,
BAZ1B, TOMM6, GEMIN6, NANS, NDC1, HSPE1, EPN3, SEMA4G, FAM220A, ATP5MF, FABP5, CDS2, PEX11A, ZNF697, OGG1, GOLM2, FLII, GUF1, USP22, TET1, ACAP2, TBL3, MEIOB, ACTG1, MAPK14,
CNOT1, MKLN1, SECISBP2, MCAM, TLL2, MMACHC, KRT18, HRH3, MTMR12, NCR3LG1, ARL8B, PRNT, SPAG5, TAPBP, CPT1A, RDH11, RPL27, ZNF263, RELCH, LEMD3, IRF2BP1, ITGB1, IL4I1, ST20, RAB1B,
RNF208, ADPRM, NUP37, CRISPLD2, BCAP29, SRP54, KIF18A, XXYLT1, MRPL33, TBC1D32, HEBP1, TAFA3, ZFYVE16, XPO6, RHBG, OTUD7B, AP4E1, CACFD1, OSGIN1, SLC25A34, XPNPEP1, SP5, CHEK2, LRP11, XYLB,
COPG1, DDX51, KDM3B, SPATA2, MTF1, DCBLD2, MTTP, ANKRD42, MCFD2, EHMT1, PLA2G15, LGALS3, GNL2, ACTR3, PHF13, ACOT11, YIPF7, SPTA1, ATP6V0A2, TCEAL8, FUCA2, CCNH, BCL9L, ZNF879, SH3GLB2,
CALR3, MGME1, CEP68, HIPK2, GGCT, TCEANC2, PACS2, GAK, NOL9, PPP1R12B, ZNF350, GABPB2, PPARD, CCAR2, CXXC5, RSRC2, POLR2M, MMS19, TMEM68, CYTH2, SNF8, CEP250, DNAAF11, STT3B, GPT2,
PRKCQ, ZNF184, SYNGR4, BTN3A2, HSP90AB1, PIGW, PRDX5, ROR1, DHX36, SAMD4B, UFSP2, TMEM238L, TRIM8, SPHK2, HLA-DMA, APIP, INAVA, NCOA1, MAGOH, CNOT8, HES1, FOXA3, PAPSS1, AHCY, CTNNA1,
GAS2, TOMM34, PPP1R15A, DTYMK, SLC7A5, MYO19, PGAM1, PTPRU, TYW3, PHF12, ADIRF, ZNF410, RABGGTB, SORBS1, PLEKHA8, HEY1, LMBRD1, NHLRC1, BKGD, VAT1, ABHD14B, SLF2, HPDL, ATF6B, USP42,
YIPF2, RHOD, SRRM2, UBE2K, ADAMTSL4, HACL2, ERLEC1, CCDC163, NCOA7, SRCIN1, CALM2, CNN2, FAM174B, BCAS3, MAML2, DBP, DMXL2, NR2C1, FETUB, RHBDD3, NDUFA7, OXNAD1, ADD1, CTDSP1, GINS4,
ZNF687, ZNF165, CNNM3, DTWD2, DCAKD, SECISBP2L, NOXA1, FAM43B, TBL1X, RNASE8, KPNA4, CCDC106, RNF19B, RALGAPB, TAF8, IL17REL, TMPRSS11F, RRAGA, EMC8, N4BP3, LRRC46, PRH1, AURKA, BRMS1, MACROD1,
PRDM4, STXBP5, BTBD19, ARL3, RALGPS1, EN1, ALCAM, PNMA1, H2BC15, SDF4, CLYBL, BCL3, IFT172, BUB3, SERPINA6, ANP32B, SMIM10L2B, MRPL27, ASPH, LSM10, TIMMDC1, ADARB1, NFATC2, FNBP1, KIF18B,
VPS35L, C11orf16, PIGT, LCAT, CREB3L4, DNAJC22, CCDC6, MPV17L2, DLEU1, MAP3K12, NBL1, AP3S1, TSC22D1, CFAP54, RANBP9, CTDSPL2, RAB7A, CSE1L, TINF2, PDS5A, SMARCAD1, WBP1L, STKLD1, HAUS5, FZD9,
BCL7B, MYH9, FGD6, DCAF1, OTOS, MTHFD2, HADH, GCSAM, NKD2, STAT3, MTMR9, EIF2S3, RABEPK, DHODH, INTS3, HCFC1R1, ARHGEF12, CDC27, FOXJ3, FOXF1, DAXX, DENND2B, SSR1, RAB12, SF3B3,
BICD2, JAK3, IL6R, H2AC11, LZTS3, UCK1, RFX8, VEPH1, NAF1, ZFAND3, TEAD1, AHCYL2, MRPS30, TLCD5, USP6NL, MCCC2, COMMD9, COMMD7, KIF5B, C1QTNF3, NUTF2, GIT2, CEP89, EIF5A2, MTNAP1,
HNRNPA3, GOLGA5, GPHA2, TMEM167A, SPICE1, NINL, IDE, USF3, GMPS, STX17, CKS1B, TMEM60, ZNF552, B4GAT1, RAP2A, TBC1D7, HMBOX1, FBXL18, SKA1, UQCC4, GLIPR1L2, EPHA1, MRPL54, POLR3G, FBXL12,
TTC38, KLHDC3, TRAJ46, MVB12A, TMEM86A, PCSK9, PPP1CC, APEX1, KCNMB4, KSR1, AP3M2, CEP57L1, ISM1, PSMG1, LCOR, SLC2A3, CEP112, SLC18B1, CFAP69, UTP23, AURKAIP1, ZNF45, DLL3, TAF1C, GDF5-AS1,
RIF1, TLCD2, SH3PXD2A, MSL1, FIMP1, SH2D5, GAST, FUOM, APOA1, ETFDH, TOR2A, ZBTB21, PIF1, DXO, CHST13, RPL34, RTCA, TCERG1, PRR11, KAZALD1, OLFML3, DGAT1, PLPBP, MIF4GD, PRICKLE4,
AKAP9, ZNF69, DEAF1, ATP2C1, SAP30BP, KLB, PPP1CA, RPP14, MCM3, UNC45A, RPTOR, BICRA, GNMT, GIPC1, EEFSEC, ZBED3, ASCC3, PRAC2, RBMS1, SNN, HNRNPUL1, SALL4, PSME4, PEX16, TTC3,
CUL2, GPR162, SCN2A, ELOVL2, COQ8B, NELFCD, NIPAL2, KMT2B, RASEF, AFG2B, DUS1L, MDH1B, ANAPC2, ADO, ZNF850, WDR91, CRAT, PIP5K1A, ARIH2, PIGA, ANGPTL8, EFEMP2, CEP76, PAFAH2, E2F5,
RPLP2, PPHLN1, COG3, PITPNA, PITHD1, AOX1, BTK, PUS3, VPS13D, RCC2, NGEF, MRPL46, DTL, RNF40, ZNF212, CREB3, CCDC69, ZNF585B, TRMT61A, UBR4, IQGAP3, UBAP2, MTM1, CDK2AP1, PROC,
NOL11, ATXN7L3, WASHC2A, KLHDC1, IMPDH1, ALG3, STRADA, LITAFD, FAM110A, RC3H2, PALM, TROAP, CAAP1, LSM14A, NTHL1, CCNG2, ATAD2, OSCAR, C16orf95, C2CD4C, ZBTB5, ZNF513, NOP9, FAM174C, MRPS2,
FBXO4, SLC29A1, PRMT7, CYC1, TMEM160, FEZ2, SEPTIN1, CYP1A1, GDF15, GABARAP, TAF10, ARAP2, TTF1, BAG5, MIGA1, AOC2, ACAD10, CD99, ZNF587B, KCNAB3, CLIC1, PAAT, KIF11, APOM, EIF1B,
TMEM214, EIF4A2, SYNJ2BP-COX16, NOP16, REX1BD, ZNF527, REEP6, SPATA24, CDKAL1, MCC, ABHD15, MTREX, THBS1, KIF23, DGUOK, NCAPG2, YTHDC2, MNAT1, STPG2, GOLGA4, AIRIM, TMEM187, PLAG1, PPIH, SELENOK,
CBY1, ERI2, DNAJB11, COXFA4, SCO2, TAPBPL, ZNF692, TMEM186, SEC23IP, TIGD1, CTU1, DCP1B, TMEM114, POLI, KIFC2, CEP152, P3H3, SRARP, PSMA2, GRHPR, HMOX2, ABCC5, GNAI2, STK17A, ZMYND8,
UPF3B, PPWD1, GALK2, RELA, TMED8, TOP6BL, LRCH4, C9, TELO2, CD2BP2, AAMDC, CCDC170, CDC42, RAN, MOGAT3, GAPDHS, EIF4G2, BCKDHA, SACM1L, GLI1, WRN, CATSPERG, ADAP2, SRP14, GGT7,
TMED1, RFX3, PSCA, PIP4K2B, CDC7, CXCL2, PTCH1, EIF1AD, ITIH3, FAM149B1, GTPBP8, RNF128, KCTD21, GAMT, NDUFS3, BUB1B, TSPAN31, DNAJC19, PSMD11, CEBPG, TMEM250, PPOX, TSEN2, ZNF133, NFATC2IP,
H2BC3, KLF13, HNRNPA1, HSPD1, RPL18A, ERCC1, ABHD4, PLIN3, PPP1R2, IFT70B, GPBP1, MRTFB, SMIM10L2A, GLCCI1, ACTL6A, LCMT2, CYB561D1, RPE, DLX6, TDP2, DIAPH1, KIAA0753, SLX4IP, MRPL44, DYNC1LI1,
MAPK13, PIGP, KATNIP, STK32C, TGFBR3L, RPS6KB2, SYNRG, SLC25A10, CAMK2N1, PGM2, NEK2, SEC13, MSI2, TMEM258, RDX, SMARCA4, SLC33A2, EIF2AK1, TK2, PRR14, ZNF682, HFM1, CNP, RPL36, NUP205,
MRM2, PDIA5, SMIM5, CXCL17, C1QA, RASL10B, VWA8, SLC2A14, RMI1, C2CD2L, FKBP1A, HMGB1, HNRNPUL2, TRABD, PCK1, GOLPH3L, ARIH1, SIAH2, DNTTIP1, OSGEP, NKD1, NABP1, UTP18, CCDC71L, ETV1,
ARHGAP1, TNPO1, HSPA1A, CAPSL, ARRDC3, PANK4, METTL5, RPUSD1, H2AC6, VIPR2, EXOC1, C2CD3, GNA13, SBNO2, GCN1, CAPRIN1, NCBP1, KCNB1, PHTF2, CA1, TCF7L2, TIMM8B, TMCO1, PRMT6, ETNPPL,
NUCB2, RBMXL1, DHRSX, SLC2A4RG, RAB10, SLC30A6, SHC3, SH3BGR, PPP1R7, PPP2R3B, ESYT2, TBX3, EFHD1, EXOC3L4, SCRIB, TMEM102, H3-3A, RAP2B, TTC7A, QKI, LPXN, SUSD1, TSPYL4, SRSF3, PTPRF,
TANC1, RSPH6A, RUSC2, ERCC2, TM9SF1, FBXL20, WFDC3, RPL35A, ARF3, ZSCAN20, RRP12, APMAP, TMBIM6, RAD23A, TLCD3B, TMEM25, ITCH, H2AC20, RSBN1L, ACOX3, HDHD2, RIMKLB, DHX34, RBPMS, PRRC1,
UNC5CL, SPECC1L, CAMLG, LRRC75B, UNC50, PIK3C2A, CTDNEP1, ANKS3, FKBP15, CAPG, SLC22A23, WDR75, CTDP1, ENO1, CCNJL, ADAT3, NUDT19, SLC4A9, TUBB3, RAB17, NAPEPLD, IRS1, COX5B, TOMM70, NUP107,
BTBD1, SPOP, COPE, AMIGO3, PUS1, PLCXD1, SRCAP, EXOSC5, PRPF38B, IDH3B, WDR38, LCN8, PSAP, LIMK2, SAR1B, UQCRB, SPRED1, SPAG7, NR0B2, UNKL, LCK, TBC1D10B, SH3BP1, SCAMP5, ZBTB7C,
WDTC1, UNK, COX6B1, IRF5, LOXL4, GFUS, NUDT9, DCC, ARHGEF6, PREP, CDKN2B, EEF2, SOCS7, BET1L, SNX4, EHBP1L1, DSP, UBE2W, SMC3, CCT3, ABCG5, SLC20A2, TBX4, TRAPPC11, PHF20,
SYS1-DBNDD2, TRIM39, GK, WDR48, FHIP2A, CFAP65, NFE2, TEX10, SLC25A36, UBA1, GINS1, PTPN18, INTS11, FBXW11, RGS5, CIAO2A, H2AZ2, MYH7, DNAAF5, ZNF781, VMAC, PARD6A, SOCS5, CSNK1G1, LRRC10B,
AUP1, DHX35, ECH1, LIN54, RARS1, STK4, UBTF, ODC1, PPP1R3C, GEMIN7, EMSY, HMCES, ESYT1, SMURF2, SREBF2, IL27, BAHCC1, SARAF, NEK4, BIRC7, ZMIZ2, BTNL8, PDCD10, ISCA2, ATXN2L,
GNPTG, SUGCT, STK11IP, GJB1, AADAC, SNAI1, ORC3, CHSY1, PEX1, CNOT3, TSEN34, SLC35B4, HELQ, HS2ST1, F10, PPME1, VPS33B, CKLF, IRF1, ETFB, MATCAP2, PEF1, CASP8, MRPS34, SLCO1B1,
AKAP11, UBE2V2, PGBD1, B3GNT7, CYP46A1, YBX2, CLP1, TBCC, UBE2G1, METTL23, EIF3J, MRPL55, MAP3K7, AUTS2, EME2, PDZD2, NEK11, ZSCAN30, GTF3C4, GATB, NPHP4, ANKFY1, SIPA1L3, CMC1, RFX2,
WDR90, PNPLA8, FOSL1, KLF16, ZNF26, DRAM1, TDRD3, VPS45, PAGR1, CDC26, LAMTOR2, RAB5A, BNIP1, PIP5K1B, DENND4B, DHX15, CRIP1, MIMS1, CBX3, SRI, BSDC1, ABHD17B, FGF11, ROGDI, SSU72,
POLR3K, AP5M1, ARRB1, PLXDC1, OGFOD2, BTRC, CHST12, TFCP2, PIK3C2B, C11orf52, ARHGDIA, MAVS, HNRNPLL, ERMARD, TSC22D4, ALKBH5, EXOC7, MBLAC2, PPAN, SPIRE2, SHC2, MACC1, FASTKD1, VPS36, TSPYL1,
NMT1, TMEM221, OR4D2, MAB21L4, FTO, RPAP3, GATD1, SENP2, LARP1B, TRPC4AP, COA5, MYL12B, TIGD2, MBD5, ASXL1, TM2D1, MIPEP, LIN9, PMEL, GNPDA1, PIH1D2, TMEM42, SEM1, BICDL2, CPNE2,
PRRT1B, HEATR5A, CDK12, AUNIP, ANTXRL, COG1, URB2, MBIP, RPS15, NEU1, RSL1D1, NAA30, U2SURP, ABCB10, WAPL, HMGN4, NOTUM, SLC1A5, BRK1, NAALADL1, TDG, PLA2G2E, CCDC24, FAM234A, SHC1,
MYNN, ABCG2, MICOS13, SCLT1, METRN, PHACTR4, IRAK1BP1, POLR3D, YTHDC1, ALYREF, TMEM138, CDPF1, IQANK1, ATP8B3, DRG1, MAN1B1, ERVK3-1, CCT8, ABL1, LRBA, TOP3B, DDX42, ELP6, MARCHF2, CRELD1,
CLTB, VPS16, TRIP13, NFXL1, SLC9A7, CDK8, METTL13, PC, ASB1, NXT1, DGKE, ZNF608, MAP2, TRAPPC10, POLE2, RIPK2, AKR1C3, TRPM7, INSR, CGRRF1, MCRIP2, AIMP2, GARS1, PLEKHH3, MINPP1,
ZNF66, VMO1, PDE6D, RBM18, RSRP1, SHCBP1, CALR, KIF21A, VPS26C, P3H4, TENT2, SERPINA3, STOML1, PJVK, NDUFS1, SERTAD1, MTERF3, HDAC1, XAB2, CHAT, MEMO1, ANAPC10, RPS17, HOXA5, C5AR1,
SPATA6, ATP6V1D, B3GLCT, HM13, NSA2, FZD7, KXD1, RANBP10, WDR1, ZNF250, TAX1BP3, URGCP, TMEM87A, DTNA, MRRF, ZNF335, FKBP8, EDRF1, USP9X, SMIM24, PLEKHG2, HSD17B12, ATP5MG, RTL8A, FAM162A,
INTS4, CCDC148, RALA, LZTFL1, PRAME, UBE2M, TMEM41A, DEK, RNF26, CLPTM1L, TIPIN, OSBP, PLIN1, PSMB3, CEP135, CDC23, STAM, MAN1A1, CAMSAP1, SHMT1, NEK1, AKT1, ARHGAP30, UBTD1, H2BC17,
GDPD1, RPS16, ZNFX1, GPC6, MINDY2, OSR1, PSIP1, CC2D1B, RNF149, EFL1, FBXO16, UBE3A, B3GALNT2, COPS2, SLIRP, TMEM248, SYNGR2, MPND, PDZK1IP1, EFNA5, VIRMA, KIFC3, ATP5F1C, HIF1A, SH3BP5L,
KCNJ13, TM9SF4, HSD11B2, HRAS, SIX3, EXD2, CAP1, DHDDS, BMPR1B, PPEF1, KL, SFN, PON3, H6PD, SELENOH, CCL16, KLHL38, OSBPL6, SZT2, VEGFC, YDJC, ABCD3, NARS2, RFLNA, KIAA0319,
RHCE, ACVR1, GSK3B, FTCDNL1, ABCF2, IQCB1, RBM33, KCNJ15, SFXN4, GPLD1, PCDH9, VPS39, C1QTNF6, TNRC6B, BARD1, SESN1, EDN1, MTUS1, LMBR1, CHD9, ZNF276, DNAJA2, ACBD5, SNX21, CNIH3,
TTC9C, ZNF425, TMC7, FKBP2, DNAJC1, MBD1, RFNG, NAA38, MLPH, ARFIP1, COX16, RWDD1, TMEM128, NMRK1, RNF185, ATXN1L, DNAH7, HAGH, RUBCN, SLC75A1, KBTBD3, PTTG1IP, PGRMC2, IKZF5, NUFIP2,
PDLIM7, CCDC87, UMPS, CTNNBL1, NDUFA10, TRAPPC2, EXD1, TAF9, PCNX1, EIF4E, ASMTL, TMEM150A, RBM10, SLU7, DUSP13B, CANT1, CGAS, MRPL21, BCAR3, GSK3A, TPMT, PDCD4, METTL14, IFT46, PTAR1,
PCYT2, FOXK2, ATN1, FXR2, MRC2, SYF2, SPOUT1, YME1L1, NDST1, C4orf46, GPR137, NTAN1, ADAM22, MANSC4, QPRT, NAA15, MRPL39, GPBP1L1, MED9, CAT, RPL6, PRKCG, FBXO24, PPCDC, SH3D19,
RPUSD2, LNX2, DUSP14, PARP11, PURG, SPCS1, PAQR4, TMEM44, PSMC1, SLC22A5, HARBI1, KIZ, MTG1, CEBPZOS, ZNF841, TMBIM4, NKAP, SHB, FOXO6, GADD45B, SLC29A3, MAMDC4, HSPA1L, CPSF6, PCSK4,
NGLY1, TIGD4, UNC13D, RASAL2, SFT2D2, PLCD3, RAI1, NAPB, VASN, GON7, PDCD11, DNAH6, LYSMD1, EML4, MAPK9, SAFB, ARMC7, S100A11, DDX49, PPIL2, DENND2C, SAMHD1, GLT8D1, GMCL1, COBLL1,
PXN, MBD6, CENPK, C19orf33, DCPS, CARNMT1, ZC3H7A, ZBTB10, TRIM69, API5, SAXO1, GPX4, SYNJ2, SEC61B, ARRB2, RBM27, ZNF511-PRAP1, SDHAF1, NIF3L1, RER1, EIF2B4, CFTR, CEP57, ZC3H13, ARMC10,
DNAAF6, DAD1, POLL, ADRA1D, TSPAN10, EPHA2, SRSF2, CARD19, RBFA, ESCO1, DLST, GAPVD1, ATOH8, RHOG, ZDHHC14, ZNF346, NPB, CADM2, PTDSS2, MLH1, C21orf58, COA6, ARL4A, MRPS25, ACTR1A,
KEAP1, SERPINB1, ARID3A, MKRN2OS, CCDC85B, CDKN1B, KDM7A, ADGRF1, ASB16, UBE2Z, SH3BGRL2, ZNF398, BCR, PCED1A, PPIG, LYRM1, ULK1, TRIT1, SS18L2, RAB21, LRR1, TRIM25, GTF2E1, SLC6A6, MSH4,
PTDSS1, BAIAP2L1, PLCB4, MARCKSL1, FMO5, SDR39U1, NIPA2, PEA15, SEPTIN7, ACAD8, SPCS2, SLC38A12, HNRNPA0, UNC93A, POLDIP2, CHMP3, CNOT4, GALR3, TMEM243, BUB1, WDR18, KLF3, HPS1, DEDD2, MUC1,
FGF20, CDH11, CUL9, ATXN7L1, RPS5, EMC3, MADD, MCM2, SLC35E1, TRAF1, ZCCHC14, RAB11FIP5, XYLT2, PNKD, PEAK3, RTEL1, GUCA2A, GRK4, TRIP4, HNF1A, MZT2B, KIF20B, GAREM2, ARVCF, ALDH3A2,
TKFC, RAB4B, TEN1, BCAR1, CKAP2L, TM4SF5, LLGL2, TMEM145, CFAP90, FASTKD4, PRKN, BORA, TRAM2, C11orf91, RCL1, SOCS4, RGMB, STT3A, KLHL22, BLOC1S1, COMMD6, ZSCAN25, METTL26, MAPK8IP3, FOXA1,
FKBP1B, KDM5B, RALGDS, TWF2, LMTK2, MPLKIP, LYSET, DNAJC17, ANXA7, PDE4A, CREBRF, PIGN, INAFM1, CMC4, LSM1, JDP2, PRIM1, STYK1, TMEM126B, CRAMP1, NAA40, C1orf159, YJU2B, TRMT61B, ZNF653,
ISCU, SLC7A6OS, BZW2, THAP11, TRAPPC12, MOGS, ACSM5, INVS, DSTYK, NABP2, CCN2, FLCN, FADD, PTOV1, PRPF6, CEP120, PXT1, FNIP1, USHBP1, WDHD1, ZNF589, ZNF576, YJU2, INSRR, AHSA1,
TMEM14B, AHSA2P, BCL2L1, PCK2, CLPP, MICALL2, USP7, SPINK5, PTRH2, WDR43, CAPN5, KIF22, FASTKD3, SLAIN2, RPL36AL, S100A2, MERTK, MX2, DNPH1, DLX3, MPZL3, PTPN4, EPHB3, ACSL3, AGPAT1,
PSMC4, GTF2I, PYGM, NAT9, SRP9, ZNF862, NAA20, TRIM4, SHOC2, ETFA, FADS6, ZNF792, RBM15B, CDIP1, SEMA4C, RPS6KA5, RASA1, USH1G, NCOA5, NCEH1, ABTB2, NCOA4, RHOQ, INHBE, TPR,
RND1, ZNF639, VSTM2L, CBARP, ELOVL7, CATSPERD, SAP25, HSPB9, ARL2, GAL3ST2, NRDC, CSNK1G2, PIM2, RPL30, DYSF, UBAC2, PHF7, GVQW3, LARS1, NUP153, LRRC45, RXRB, KCNK13, TMEM179B, PAOX,
LRRC8A, ARFGAP1, ABCB6, COL27A1, UTP25, BAMBI, NUBP1, LGALS3BP, GDF5, CREBL2, CHUK, NR5A1, GALT, KAT7, LDAH, ATP5PB, DESI1, PRRC2A, ZFHX2, SPRYD4, NEK10, TXLNA, NDUFS8, RPL41, USP37,
TSR3, CKAP5, ABCA7, POFUT2, LARP7, PIP5KL1, SKI, LONP1, ING5, TAP1, COMTD1, ZNF106, ZBTB4, RNFT2, AARS2, RPSA, VCL, TENM1, OTUD7A, AVP, CRLS1, ARRDC5, PDZD9, MAML1, HKDC1,
SEC62, COX15, RPS29, HDGF, PSMD1, PSRC1, VAMP8, ZNF622, OXLD1, CCDC122, MPC1, SLC7A6, ORMDL1, DCAF5, ERBB2, FBXO30, PERCC1, ANKRD49, ATR, CXCL12, ZNF549, ZACN, TP53INP2, ISOC1, MGST3,
NUDT4, FRRS1, ZFPM2, LPP, RPRD1B, MARS2, PHKG2, SQLE, CDADC1, USO1, RPS10-NUDT3, EXOSC4, FOXS1, OSER1, PPP4R1, GPATCH2, MCRS1, C1RL, BCLAF1, ATPAF1, CCDC25, TWNK, RIC8A, GPR39, MAU2,
POLE3, ULBP1, RNF214, PTGDR2, PGBD2, KDM2B, ADORA1, TMEM92, KRT8, SAE1, SMURF1, CDCA3, AQR, PLD3, WASL, PDE8A, WBP4, AAR2, DIP2B, ACTN1, LHFPL2, IFT88, PET100, TKT, AKAP8,
VIL1, RHOT2, TBCCD1, CHKA, GIGYF2, GMEB1, CAPN11, A4GALT, FMC1, UBL3, MEPCE, ITGAE, MYC, MTMR4, TRUB2, SACK1D, ATP6V1B2, DRC12, CCDC92, DPYSL5, DHPS, EID2, ZNF770, PJA2, ZNF843,
FGFR1, ZNF396, CHST15, ARHGEF18, GSTA4, VPS25, SLC35B3, ITGAV, CUEDC2, SMAD5, RCAN3, TENT5A, TMT1B, MARF1, SLC1A3, VPS72, FTL, NUDT3, MED18, FOSB, CHURC1, TBC1D16, MYO1D, CYBB, SOS2,
VAC14, PEG3, CITED2, CRELD2, PHF5A, C11orf21, TSSC4, UCKL1, PRMT5, NR1H2, EIF5A, KLHL24, RAB3GAP1, HIBCH, GEMIN8, NAGLU, SUV39H2, KMT5B, RPL36A-HNRNPH2, EIF2S2, PRKACA, COPB2, YY1, B4GALT2, DYNC1LI2,
NDUFS6, CDKN1A, OTOP3, ZKSCAN4, TMTC3, ANXA6, BORCS8, CYLD, SYS1, KALRN, AOPEP, GOLGA7B, EZH2, RHOBTB2, ELP3, AZIN2, FRRS1L, OTOP2, UNC93B1, OVCA2, POU2F3, IMPDH2, LEPROT, RECK, SEC61A2,
MZT2A, WDR87, DENR, PKMYT1, UGP2, NCAPD2, MECR, PABPC4, RNF111, ADCY9, BTBD10, CREB3L1, ZNF488, ZFYVE27, MAP4K1, STK38, XBP1, CDH24, ALKBH3, APOC3, FBXO46, SLC9A5, PIM1, SURF4, ZNF572,
GPR21, TMEM254, STRN, LYPD3, TPH2, BYSL, DEMA1, UBR3, SLC66A3, TLE2, PLIN4, APC2, TMEM69, DAZAP1, MYBPC2, SLC11A1, WDR93, RNF114, TRBV30, PIMREG, DUSP22, MRPL20, EPHB4, GSR, MIEF2,
ELOB, TULP4, RPL29, SRSF9, HUS1, CCDC61, ZNF382, ENSA, HIGD2B, AURKB, DHRS3, PPP1R9B, DYNLL1, DBF4, VAPA, SSB, DHX29, SYNCRIP, NPHP1, CACNB1, ABCC2, EMC6, DDX10, POLR2D, ABCA5,
LDHD, FAM174A, RAD9A, SERPINI1, RHBDF2, CNOT10, NFKBIB, SEPTIN9, C6orf120, TRPC1, NRAS, EIF3B, ADAMTS17, BOLA1, SPTY2D1, ONECUT3, TRIM35, CCRL2, MDH2, SNRNP70, CLSTN3, ARL14EP, RRAGC, PIGH, PATZ1,
OSGIN2, REPS1, LPCAT3, ATG3, PPP4R3A, SRRD, DUSP1, CDC42BPB, FAM76A, PPA2, TTYH3, CTNS, GAN, PTGR3, DEXI, AKAP8L, SETD1B, LY6E, ABHD16A, GK5, B3GNT3, CCNL2, NUP43, PCTP, TEX14,
HNRNPUL2-BSCL2, LRRC73, YLPM1, TMEM134, GPR19, BBS1, ENOSF1, PRADC1, CSAD, TMEM33, PRDX2, CGGBP1, ATP6V1E1, SLC27A4, PPP6R2, CCDC40, ATXN7L3B, HIF1AN, RAB6A, FBXO45, DDA1, NGRN, GRPEL2, PABIR1, PXMP2,
SRC, TRAIP, IL20, RGS20, DHTKD1, ASXL2, MGAT4A, FST, CSRNP1, RACGAP1, STYX, ESR1, WDR83OS, MTO1, TMEM74B, KHDRBS1, VPS18, PITRM1, FOXM1, HSF2, RPS14, RGS2, ITSN1, TCTA, DAB1,
PDIA2, EIF1, CFAP107, RSL24D1, USP2, NDUFV2, TAS1R1, DDOST, RGS6, PRR12, AAMP, MAN2A2, BRINP3, RDH10, ZSCAN31, TEX261, CD47, SLC5A9, GALNS, DOT1L, BLOC1S6, LIN52, CPNE1, TAF1D, CYP7A1,
DYNC2I1, CYP26A1, PCDHA8, NIPAL3, MVP, PER1, SCUBE3, TOB2, YWHAH, ATP6V1G2, PBRM1, ZNF207, MPP7, TSPAN33, MATR3, ANKRD6, ZBTB47, TRMT13, COG8, RPS21, TIPARP, ERRFI1, TM7SF3, MIR1915HG, PCGF6,
CCDC150, SMNDC1, UBE3B, ACVRL1, GDE1, ZNF668, USP39, WRNIP1, BCL2L2, UBE4B, SCD, MAP3K8, SETX, HSPA1B, ACTMAP, ATRIP, NFX1, LAMB2, UBA52, EFHC2, FAF2, FHOD1, SLC47A2, SFSWAP, RAB35,
PARK7, DHX8, ACLY, CDCA5, DPY30, TLNRD1, PKP2, SBF2, ACKR2, DDX31, CPAP, SOCS3, CNTFR, APTX, ZNF740, COMMD10, FA2H, DLL1, TMEM39A, ZNF362, CEP290, COQ3, REEP4, PLPPR3, TRIM27,
SPTLC1, SNRPA, COX5A, NEDD8-MDP1, SRFBP1, PSMB7, FAT1, TMEM238, RHBDL1, SEC24A, TTC1, TBP, ZDHHC5, PREPL, YY1AP1, KLHDC10, PRRT1, VMP1, RINT1, ZNF654, CRB2, GABARAPL2, TMEM170B, UMODL1, L3MBTL2,
TOLLIP, ATAD3A, NISCH, NUTM1, RPL5, GSS, TMEM222, TCF12, ATP5MC1, MRPS18B, KCMF1, PAXIP1, LCORL, SLC12A9, FBXO17, CRTC2, SLC45A3, CASTOR3P, MLEC, KDM5A, NUDCD2, GMEB2, PCYT1A, IER5L, FUBP3,
FITM2, SERINC3, SLC25A4, C19orf48P, CRIPAK, SCML2, MET, MAP7, RILPL1, HSF5, EXOSC6, ADPRS, CEBPD, EBP, OGDH, EIF2B3, CMTM8, ZC3H12D, IER5, JARID2, LAMA5, MPHOSPH10, ASF1B, CPSF1, PANK1,
ZNF496, KRI1, VWA7, MASTL, FAM193A, XRN2, HARS2, NRL, RNPS1, HOXD12, SLC38A2, CKLF-CMTM1, ADSL, ZFP62, PTPRH, SPACA6, GOLT1B, EEF1AKMT1, PRP4K, PCDH8, IGF2BP3, KLHL5, NAA80, MBP, LATS2,
RALGAPA2, VPS13B, CAB39L, IPMK, NDUFA6, VDAC1, DNAJC30, PSME3, SLC50A1, CCP110, U2AF2, SLC26A6, TMEM97, CDK2AP2, FTSJ1, FAM228B, HINT3, FBXL17, NLRC5, TSEN54, ATG9A, RAB11B, TMEM203, JTB, NOP53
